# VEZF1 (vascular endothelial zinc finger 1)

Organism: Homo sapiens
Source: ChEA3 tissue library, adipose
Content: genes co-expressed with the factor in samples of this tissue

Co-expressed genes (300):
MSL2, HNRNPA3, UBE2D3, DDX3X, TENT4B, DDX5, HNRNPK, BRCA1, HNRNPA2B1, HNRNPA1L2, MAGI3, SGMS1, FASLG, THAP12P9, SEC14L4, AL138479.3, RP11-512F24.1, PRKAR1AP1, HNRNPA3P15, RAB6C, SEC14L3, HNRNPH1P3, RAP1AP, SUMO4, FLT1P1,
RP11-804H8.5, SUMO1P1, CNN2P10, WNT7A, RP11-481K9.4, PHF2P2, RP11-447H19.1, HMGB1P12, CDC42P5, HLA-DRB8, RP6-218J18.2, RP11-615I2.3, GBP6, MAPRE1P1, HSP90AB6P, UBBP1, RP11-416L21.2, PON1, CTD-2179L22.1, RP4-580O19.2, PFN1P11, PFN1P1, DAZAP2P1, RP11-641C17.1, SEPTIN7P8,
RP11-759L5.2, RP11-166J22.1, AC125238.2, RP5-836E8.1, RAP1BP1, YWHAQP7, PSMC1P3, CDV3P1, RP11-77I22.4, VDAC2P2, RPS23P7, NKX2-1, CALM2P3, UBBP4, CTD-2501O3.2, HSP90AA5P, SLC6A14, RPL21P6, RP11-161H23.10, RP11-334L9.1, HNRNPA1P64, GNAI2P1, HNRNPA1P18, ST13P18, IRX4,
RP11-956A19.1, PPP1R2P6, HNRNPCP10, RP11-367J7.4, DRC5, CFL1P4, RPL10L, CTB-85P21.1, FCF1P6, PDIA3P1, RP11-482L11.1, RP11-1084J3.1, RP11-369G6.2, SAR1AP1, RP11-129H15.4, BTF3L4P3, HMGN2P40, RP11-305L7.5, RP11-177C12.4, KRT18P43, VEZF1P1, SFTA3, HNRNPKP1, RP11-452K20.1, TUBAP2,
DDX6P1, CTD-2102P23.1, AC091654.7, HSPD1P7, RP11-490K7.1, KCTD9P5, KRT8P45, ARL6IP1P1, EIF4A1P6, CTC-448F2.3, TUBB8P6, HNRNPA3P2, HNRNPA1P56, SLC34A2, ACTG1P21, RP11-39C10.1, RP11-288C17.1, AC017081.2, RP11-385M4.2, RP4-775C13.1, SP3, CTNNA1P1, TUBB1P1, PTP4A1P2, RPS19P1,
RP1-22N22.1, DNAJA1P3, RP4-803A2.1, RPL18P13, DNAJA1P5, MYL6P2, YWHAEP5, EIF5P1, RP11-147K6.2, RP11-28P17.3, CTD-2122P11.1, PKP4P1, TUBB4BP2, SHC1P1, RPSAP31, RP11-329A14.2, RP11-382J24.2, RP13-75G22.1, RP3-406A7.3, AC078899.1, RP11-30P6.1, RP11-343B5.1, RP11-795H16.2, ARL2BPP2, PKLR,
RP11-137N23.1, KRT8P24, MYL6P5, KLF2P3, PSMC1P11, MEF2A, TBPL2, AC009502.1, RP3-486I3.4, EIF4G2, ACTBL2, HSP90B2P, RP5-972B16.2, RP11-411B10.8, RP11-618N24.1, RP11-126D17.1, HNRNPH1P2, EIF1P4, RP3-406A7.1, RP11-272G22.2, ATP6V1E1P1, CLIC1P1, RP11-265B8.5, RP1-182O16.1, SLC25A5P5,
ACTBP11, TUBB4BP7, RP11-829H16.2, ACTN4P1, RPS4XP19, CCT5P2, POTEJ, TUBB8P9, VTI1BP3, RPL10P1, RPS15AP9, ELL2P1, ACTG1P11, ACTG1P2, H3P38, NPM1P43, RPS4XP10, RP11-775J23.2, CTD-2350C19.5, PRPF38AP1, HSPA1L, RP11-215P8.1, AEBP2, RPL31P11, ENTR1P2,
TBX4, RP11-730G20.2, RPL21P13, AC005795.1, ACTBP2, RP11-815J4.5, HNRNPA1P46, HNRNPA1P43, RP11-676M6.1, RP11-214N15.5, RPL7P14, RP11-77P16.1, SP3P, MTND5P10, CTC-512J14.7, BRD7P5, KRT8P5, RP11-286H14.4, MUC15, UBE2D3P1, RPSAP28, GSTA7P, RP11-417L14.1, RP11-104D3.2, RP11-574M7.2,
AC010492.2, CCT4P1, BTF3P7, TUBB8, AC006445.6, RPL34P33, RP11-204K16.1, RP11-666O2.5, PTBP1P, RP1-3E10.2, XDH, RP11-389O22.4, ACTG1P9, RP11-313E4.1, RPL29P24, RHBDF1P1, RP11-252I13.1, SEPTIN7P7, HNRNPKP3, KLF7P1, RP11-296A18.5, PSMD8P1, AC139143.2, AC104076.2, EIF1P7,
RPS3AP22, LARP4P, RP11-567G24.1, RP11-1217F2.1, MSNP1, RP11-543B16.2, RP1-146I3.1, RPL5P29, RPL7L1P12, RPS4XP21, HLA-G, SLC31A1P1, CAP1P2, AC114755.4, AF131215.1, RP11-1012A1.7, NACA4P, LGI3, H3-5, RP11-440K22.1, BRWD1P1, CTD-2200P10.1, RPL7P57, CTD-2061E19.1, RP11-356M20.1,
AC108039.1, PROS2P, THAP12P6, RANP5, RP11-241J12.3, RP3-417G15.1, AC099535.4, ZFYVE9P1, RPSAP11, RPL12P4, KB-1205A7.1, COX5BP1, EEF1A1P27, BTF3P4, RP11-543E8.2, RPL36AP6, AC009413.2, RP1-28C20.1, CYCSP48, SBF1P1, POTEKP, AC004854.5, RP11-90H3.1, RPSAP25, PSMC1P8
